microRNA set: ATP5H
Species: Homo sapiens
Database: miEAA, NPInter mature

microRNAs (34):
hsa-miR-1183, hsa-miR-1243, hsa-miR-126-3p, hsa-miR-1296-5p, hsa-miR-144-3p, hsa-miR-198, hsa-miR-2054, hsa-miR-300, hsa-miR-3180-3p, hsa-miR-324-3p, hsa-miR-34a-3p, hsa-miR-34c-5p, hsa-miR-374a-3p, hsa-miR-374b-3p, hsa-miR-378a-3p, hsa-miR-378b, hsa-miR-378c, hsa-miR-381-3p, hsa-miR-422a, hsa-miR-449a, hsa-miR-449b-3p, hsa-miR-502-5p, hsa-miR-516a-3p, hsa-miR-516b-3p, hsa-miR-520a-3p,
hsa-miR-525-3p, hsa-miR-548g-3p, hsa-miR-568, hsa-miR-569, hsa-miR-590-3p, hsa-miR-624-3p, hsa-miR-655-3p, hsa-miR-892a, hsa-miR-944
